Primary malignant melanoma of the conjunctiva
Homo sapiens, Enrichr library Rare Diseases AutoRIF Gene Lists

Set type: genes associated with a disease
Resource: https://amp.pharm.mssm.edu/geneshot/

Genes (45):
ABO, AMT, BAD, BCL2, BRAF, C3, CD274, CD68, CDKN1A, CTNNB1, DDB2, ERCC1, ERCC2, ERCC3, ERCC4, ERCC5, EZH2, GNA11, GNAQ, KIT, LYVE1, MIB1, MKI67, MLANA, MMUT,
NF1, NODAL, NQO1, NRAS, OLAH, PAM, PDF, PDPN, POLH, POLI, PRPH, PTEN, RAN, SLN, SOX10, STH, TERT, WT1, XPA, XPC
